# CARD8-related inflammatory bowel disease

Organism: Homo sapiens
Source: Orphanet rare diseases and associated genes

Associated genes (1):
- CARD8 (caspase recruitment domain family member 8): disease-causing germline mutation(s) (loss of function), PMID:29408806

Identifier: ORPHA:714410
Parent terms: is a Rare non-syndromic inflammatory bowel disease
